Relations of Homo sapiens FNTA in MSigDB transcription factor motif sets, through Pathway Commons

FNTA has its expression controlled by ELK1; ETS1; GABPA; GABPB2; SP1.